GO term: heparin proteoglycan biosynthetic process
Species: Rattus norvegicus
Database: Gene Ontology annotations
Description: The chemical reactions and pathways resulting in the formation of heparin proteoglycans, which consist of a core protein linked to a heparin glycosaminoglycan. The heparin chain is composed of the repeating disaccharide unit beta-(1,4)-N-acetyl-D-glucosamine-alpha-(1,4)-hexuronic acid, the former being either sulfated or deacetylated on its amino group as well as sulfated on one of its hydroxyl groups, and the latter being a mixture of sulfated and nonsulfated D-glucuronic and L-iduronic acids. Heparin is similar to heparan sulfate but it contains more N-sulfate and O-sulfate groups. Heparin chains are covalently linked to serine/threonine residues (O-linked) of the core protein via a tetrasaccharide linker sequence (xylose-galactose-galactose-glucuronate).
Identifier: GO:0030210
Synonyms: heparin anabolism; heparin biosynthesis; heparin formation; heparin synthesis
Parent terms: is a heparin proteoglycan metabolic process; is a protein O-linked glycosylation via xylose
Aspect: biological process
Evidence codes: IEA electronic annotation; ISO sequence orthology

Genes annotated directly (6):
- Angpt1 (angiopoietin 1): involved in, ISO
- Ext1 (exostosin glycosyltransferase 1): acts upstream of or within, ISO | acts upstream of or within positive effect, ISO
- Ext2 (exostosin glycosyltransferase 2): acts upstream of or within, ISO
- Glce (glucuronic acid epimerase): involved in, IEA; ISO
- Slc10a7 (solute carrier family 10, member 7): involved in, ISO
- Xylt2 (xylosyltransferase 2): acts upstream of or within, ISO

Genes annotated directly: involved in, IEA (4):
Ndst4 Ndst2 Ndst3 Ndst1
